Prostate-smooth muscle cell
Homo sapiens, Harmonizome dataset Tabula Sapiens Gene-Cell Associations

smooth muscle cell from prostate associated with CL_0000192 (Tabula Sapiens)

Set type: cell type
Association: gene-cell type associations by differential expression of gene across cell types
Measurement: gene expression by RNA-seq

Genes (100):
RGS5, KCNAB1, NRIP2, FAM153A, RERGL, CSPG4, LGI4, FRZB, RCAN2, SLC4A9, GRIP2, DGKG, CYP26B1, WTIP, APOLD1, PCDH11X, FAM153B, NFASC, CACNA1H, CDKN2C, MYH11, GPR20, GJA4, MROH8, PRKAR2B,
IGFBP6, MOB2, SCN3A, ADRA2A, AMIGO2, PRRT2, NTF3, HTR1F, RASL11A, HUS1B, CCDC3, FOXC2, PDE8B, NOTCH3, NKD1, JAG1, TOX2, HES4, SCX, RRAS, MYLK, LDOC1, RGS7BP, TNS1, SMTN,
SOX13, CA3, DSTN, ENPP2, SPARCL1, ADIRF, ATP1A2, NTRK3, HIGD1B, HIP1, IGFBP7, FLNA, NR2F2, SYNM, DENND3, TCEAL6, LMOD1, EPS8, RASL12, PDE5A, ENDOD1, TSC22D1, TPM2, CAV3, WNT6,
PLK2, MEF2D, RARB, FAM181B, FOS, LPP, TAGLN, KCNMB1, REM1, SMIM10, COX4I2, MTMR7, ACTA2, KCNA5, CSDC2, MTHFD2, PPP1CB, LINGO1, RHOB, SLC7A2, GABRB2, TMEM47, CASQ2, RANBP3L, PGM5
